rno-miR-10b-3p
Rattus norvegicus, miRDB v6.0

Method: targets predicted by MirTarget, scored from 50 to 100; a score above 80 is most likely real

Predicted targets, score 80 to 90 (25):
- Ago4 (argonaute RISC component 4)
- Aldh3b1 (aldehyde dehydrogenase 3 family, member B1)
- Api5 (apoptosis inhibitor 5)
- Arhgap20 (Rho GTPase activating protein 20)
- Bfar (bifunctional apoptosis regulator)
- Brsk1 (BR serine/threonine kinase 1)
- Calm3 (calmodulin 3)
- Ctnna2 (catenin alpha 2)
- Cyb561a3 (cytochrome b561 family, member A3)
- Dnd1 (DND microRNA-mediated repression inhibitor 1)
- Eif4g2 (eukaryotic translation initiation factor 4, gamma 2)
- Gpd1 (glycerol-3-phosphate dehydrogenase 1)
- Mrpl53 (mitochondrial ribosomal protein L53)
- P2ry1 (purinergic receptor P2Y1)
- Pam (peptidylglycine alpha-amidating monooxygenase)
- Pdha1 (pyruvate dehydrogenase E1 subunit alpha 1)
- Rnf185 (ring finger protein 185)
- Rpgrip1l (Rpgrip1-like)
- Slc35a3 (solute carrier family 35 member A3)
- Snx3 (sorting nexin 3)
- Synpo2l (synaptopodin 2-like)
- Tfpi2 (tissue factor pathway inhibitor 2)
- Tmem243 (transmembrane protein 243)
- Ube2v2 (ubiquitin conjugating enzyme E2 V2)
- Wnk4 (WNK lysine deficient protein kinase 4)

Predicted targets, score 90 to 100 (9):
Cd200 Cntn3 Eri1 Eya4 Hk2 Msantd4 Postn Syde2 Tll1
